Organism: Bos taurus
Source: Gene Ontology annotations
Aspect: cellular component
Evidence codes: IEA electronic annotation; ISS sequence or structural similarity

Genes annotated directly (4):
- CDKN2AIP (CDKN2A interacting protein): located in, IEA
- CLEC3B (C-type lectin domain family 3 member B): located in, ISS
- RRP1B (ribosomal RNA processing 1B): located in, IEA
- SURF6 (surfeit 6): located in, IEA

GO term: granular component
A structure found in the nucleolus, which contains nearly completed preribosomal particles destined for the cytoplasm.
Identifier: GO:0001652
Parent terms: is a cellular anatomical structure; part of nucleolus
